LCE1E (Homo sapiens): relations recorded in curated interaction databases

LCE1E interacts with ALPP (IntAct/BioGRID) [PMID 32296183]; CATSPER1 (IntAct/BioGRID) [PMID 32296183]; CYSRT1 (IntAct/BioGRID) [PMID 32296183]; EFEMP2 (IntAct/BioGRID) [PMID 32296183]; FAM9A (IntAct/BioGRID) [PMID 32296183]; FUCA2 (IntAct/BioGRID) [PMID 32296183]; GRN (IntAct/BioGRID) [PMID 32296183]; KRTAP1-1 (IntAct/BioGRID) [PMID 32296183]; KRTAP1-3 (IntAct/BioGRID) [PMID 32296183]; KRTAP1-5 (IntAct/BioGRID) [PMID 32296183]; KRTAP10-1 (BioGRID) [PMID 32296183]; KRTAP10-10 (IntAct/BioGRID) [PMID 32296183]; KRTAP10-11 (IntAct/BioGRID) [PMID 32296183]; KRTAP10-5 (IntAct/BioGRID) [PMID 32296183]; KRTAP10-6 (IntAct/BioGRID) [PMID 32296183]; KRTAP10-8 (IntAct/BioGRID) [PMID 32296183]; KRTAP10-9 (IntAct/BioGRID) [PMID 32296183]; KRTAP12-1 (IntAct/BioGRID) [PMID 32296183]; KRTAP12-3 (IntAct/BioGRID) [PMID 32296183]; KRTAP12-4 (IntAct/BioGRID) [PMID 32296183]; KRTAP17-1 (IntAct/BioGRID) [PMID 32296183]; KRTAP2-3 (BioGRID) [PMID 32296183]; KRTAP2-4 (IntAct/BioGRID) [PMID 32296183]; KRTAP4-11 (IntAct/BioGRID) [PMID 32296183]; KRTAP4-12 (IntAct/BioGRID) [PMID 32296183].
LCE1E interacts with KRTAP4-2 (IntAct/BioGRID) [PMID 32296183]; KRTAP4-4 (IntAct/BioGRID) [PMID 32296183]; KRTAP4-5 (IntAct/BioGRID) [PMID 32296183]; KRTAP5-11 (IntAct/BioGRID) [PMID 32296183]; KRTAP5-2 (IntAct/BioGRID) [PMID 32296183]; KRTAP5-4 (IntAct/BioGRID) [PMID 32296183]; KRTAP5-6 (IntAct/BioGRID) [PMID 32296183]; KRTAP5-7 (IntAct/BioGRID) [PMID 32296183]; KRTAP5-9 (IntAct/BioGRID) [PMID 32296183]; KRTAP6-3 (BioGRID) [PMID 32296183]; KRTAP9-2 (IntAct/BioGRID) [PMID 32296183]; KRTAP9-3 (IntAct/BioGRID) [PMID 32296183]; KRTAP9-8 (IntAct/BioGRID) [PMID 32296183]; LCE1A (IntAct/BioGRID) [PMID 32296183]; LCE1B (IntAct/BioGRID) [PMID 32296183]; LCE1D (IntAct/BioGRID) [PMID 32296183]; LCE1F (IntAct/BioGRID) [PMID 32296183]; LCE2B (IntAct/BioGRID) [PMID 32296183]; LCE2C (IntAct/BioGRID) [PMID 32296183]; LCE3B (IntAct/BioGRID) [PMID 32296183]; LCE4A (IntAct/BioGRID) [PMID 32296183]; LCE5A (IntAct/BioGRID) [PMID 32296183]; MACO1 (IntAct/BioGRID) [PMID 32296183]; MEOX2 (BioGRID) [PMID 32296183]; NBPF19 (BioGRID) [PMID 32296183].
LCE1E interacts with NOTCH2NLA (BioGRID) [PMID 32296183]; NOTCH2NLC (IntAct) [PMID 32296183]; NTAQ1 (IntAct/BioGRID) [PMID 32296183]; PIAS2 (IntAct/BioGRID) [PMID 32296183]; RGS17 (IntAct/BioGRID) [PMID 32296183]; RNF4 (IntAct/BioGRID) [PMID 32296183]; SMCP (IntAct/BioGRID) [PMID 32296183]; TGM1 (IntAct/BioGRID) [PMID 32296183]; TRIM42 (IntAct/BioGRID) [PMID 32296183]; ZCCHC7 (IntAct/BioGRID) [PMID 32296183].